Tubulin polymerization promoting proteins (TPPP)
Homo sapiens, HGNC gene groups

References: PMID:23166627.

Identifier: HGNC group 1240

Members (3):
- TPPP (tubulin polymerization promoting protein)
- TPPP2 (tubulin polymerization promoting protein family member 2)
- TPPP3 (tubulin polymerization promoting protein family member 3)
